Organism: Homo sapiens
Source: Gene Ontology annotations
Aspect: biological process
Evidence codes: IBA biological aspect of ancestor; IDA direct assay; IEA electronic annotation; ISS sequence or structural similarity

Genes annotated directly (3):
- SLC6A6 (solute carrier family 6 member 6): involved in, IEA
- SLC32A1 (solute carrier family 32 member 1): involved in, ISS; IEA
- SLC6A14 (solute carrier family 6 member 14): involved in, IDA PMID:18599538; IBA

GO term: beta-alanine transport
The directed movement of beta-alanine, 3-aminopropanoic acid, into, out of or within a cell, or between cells, by means of some agent such as a transporter or pore.
Identifier: GO:0001762
Parent terms: is a neutral amino acid transport; is a carboxylic acid transport; is a nitrogen compound transport
